Organism: Pseudomonas aeruginosa PAO1
Source: Gene Ontology annotations
Aspect: biological process
Evidence codes: IBA biological aspect of ancestor; IEA electronic annotation

Genes annotated directly (3):
- metZ (O-succinylhomoserine sulfhydrylase): involved in, IEA; IBA
- PA0400 (cystathionine gamma-lyase): involved in, IEA; IBA
- metY (O-acetylhomoserine aminocarboxypropyltransferase): involved in, IEA

GO term: transsulfuration
The interconversion of homocysteine and cysteine via cystathionine. In contrast with enteric bacteria and mammals, Saccharomyces cerevisiae has two transsulfuration pathways employing two separate sets of enzymes.
Identifier: GO:0019346
Synonyms: transsulphuration
Parent terms: is a homocysteine metabolic process; is a proteinogenic amino acid metabolic process
